Organism: Homo sapiens
Source: Rat Genome Database disease ontology annotations
Evidence codes: EXP inferred from experiment; IAGP association of genotype and phenotype

Genes annotated directly (23):
- AIRE (autoimmune regulator): IAGP from ClinVar PMID:25741868
- PTH (parathyroid hormone): EXP from CTD PMID:11701698
- TBX1 (T-box transcription factor 1): IAGP PMID:32110744
- ERCC6 (ERCC excision repair 6, chromatin remodeling factor): IAGP from ClinVar PMID:25741868
- NUS1 (NUS1 dehydrodolichyl diphosphate synthase subunit): IAGP from ClinVar PMID:25741868
- CYP27B1 (cytochrome P450 family 27 subfamily B member 1): IAGP from ClinVar PMID:22588163; IAGP from ClinVar PMID:25741868
- FAM111A (FAM111 trypsin like peptidase A): IAGP from ClinVar
- LRBA (LPS responsive beige-like anchor protein): IAGP from ClinVar PMID:25741868
- POMC (proopiomelanocortin): EXP from CTD PMID:3017235
- GNAS (GNAS complex locus): IAGP from ClinVar PMID:10980525; IAGP from ClinVar PMID:11600516; IAGP from ClinVar PMID:11784876
- GATA6 (GATA binding protein 6): IAGP from ClinVar PMID:25741868
- POC1A (POC1 centriolar protein A): IAGP from ClinVar PMID:25741868
- PTPN11 (protein tyrosine phosphatase non-receptor type 11): IAGP from ClinVar PMID:11704759
- FRA10AC1 (FRA10A associated CGG repeat 1): IAGP from ClinVar PMID:25741868
- CA5A (carbonic anhydrase 5A): IAGP from ClinVar PMID:25741868
- GATA3 (GATA binding protein 3): IAGP from ClinVar PMID:14985365
- RIT1 (Ras like without CAAX 1): IAGP from ClinVar PMID:25741868
- CLCN5 (Cl-/H+ antiporter 5): IAGP from ClinVar PMID:25741868
- FOXG1 (forkhead box G1): IAGP from ClinVar PMID:19564653
- NF1 (neurofibromin 1): IAGP from ClinVar PMID:11292340
- CASR (calcium sensing receptor): EXP from CTD PMID:11701698; IAGP from ClinVar PMID:10935495; IAGP from ClinVar PMID:25741868
- PKD1 (polycystin 1, transient receptor potential channel interacting): IAGP from ClinVar PMID:25741868
- BRAF (B-Raf proto-oncogene, serine/threonine kinase): IAGP from ClinVar PMID:17704260

Further genes annotated to more specific terms (8):
- AKAP5 (A-kinase anchoring protein 5)
- AMELX (amelogenin X-linked)
- BGLAP (bone gamma-carboxyglutamate protein)
- CNNM2 (cyclin and CBS domain divalent metal cation transport mediator 2)
- GNA11 (G protein subunit alpha 11)
- TBCE (tubulin folding cofactor E)
- TRPM6 (transient receptor potential cation channel subfamily M member 6)
- TRPM7 (transient receptor potential cation channel subfamily M member 7)

Disease: Hypocalcemia
Reduction of the blood calcium below normal. Manifestations include hyperactive deep tendon reflexes, Chvostek's sign, muscle and abdominal cramps, and carpopedal spasm. (Dorland, 27th ed)
Identifier: DOID:9009050
Synonyms: Hypocalcemias
Parent terms: is a calcium metabolism disease; is a Water-Electrolyte Imbalance
Child terms with annotated genes: intestinal hypomagnesemia 1 (2); autosomal dominant hypocalcemia (8); Tetany (3)
